SCRT2 (scratch family transcriptional repressor 2)
Homo sapiens, ChEA3 tissue library, circulatory

Content: genes co-expressed with the factor in samples of this tissue

Co-expressed genes (300):
RP11-459D20.1, MGAT4D, UGT2B25P, RP11-593F5.1, OR5M1, SLC16A1P1, MTND6P2, DEFB129, ARL2BPP10, MTND6P20, RP11-424E7.6, OR4K4P, CRIPTOP1, NF1P1, TRIM64FP, GSTA11P, RP11-993B23.1, RP11-384D10.1, RP11-277J24.1, RP3-358H7.1, RP11-481A20.4, PTMAP6, DADB-110M10.7, OR5H4P, XXBAC-BPG32J3.19,
RP11-1267H10.1, GPR6, NIP7P1, AE000660.21, RP4-591B8.3, OR5BH1P, CTD-2008O4.1, RP11-496I2.8, RP1-188K17.2, OR52S1P, RP11-588H23.5, TRAV16, RP11-536C10.20, OR9I3P, RP13-75G22.1, RP11-556G22.1, RP11-335L23.2, AC005351.1, CTD-2542C24.9, KCNK18, OR51F1, OR51G2, OR5M10, SLC6A5, OR8J3,
OR9G1, SLC22A8, RP11-380N8.6, RP11-1195F20.7, AHCYP5, DNAJC19P7, RP11-234P3.2, RP11-626I20.2, OR1C1, OR10R2, OR4K2, AC009237.10, KIR3DL1, RP11-410C4.2, OR13D2P, RP11-19N8.6, H2AC3P, OR2V1, IGLV3-12, AC236040.1, TAS2R39, NEUROD6, AC000095.12, IGSF9, RP11-400G3.5,
AC067945.3, OR13C1P, OR9I1, FATE1, WDR87, TEX55, PPM1E, GOLGA6L2, CABYRP1, RP11-578F21.4, DAMA-236L13.19, DASS-312M4.10, IGKV1-5, OR2M3, IFT81, RP11-368M16.7, IGKV6-21, BLK, ADGRF2P, RP11-483E23.3, KRTAP21-4P, GABRA3, OR12D1, KRT26, MUC7,
AC114783.1, OR5P4P, GRM2, OR2A12, NUPR1, RP11-928F19.3, GCSHP4, SALL4P2, CST8, IGLV6-57, GOLGA2P9, CFAP70, RP11-692E14.1, POU2AF1, RP11-404K5.2, AC104698.2, SRRM4, RP11-348H3.4, MUC2, ACE3P, SEPTIN7P2, IGKV3-15, C9orf152, KRT9, TRIM71,
LELP1, RP11-321E2.2, RP11-163O19.16, OR6K3, PDP2, BORCS8, HOXB13, KCNJ6, SMG1P7, AC013439.4, GABRA2, TOX3, MTND5P23, GABRA1, IGKV2-29, AC115115.4, HLA-V, SBK1, CTD-2272D18.2, IGHJ6, TARM1, IGKV2D-28, PIPSL, RP11-844G16.1, CACNA1F,
NDP, RBM47, TNFRSF13B, ZNF585B, MUC6, IGKV1-33, CFAP65, ONECUT1, RP11-642D6.1, GOT2P1, IGHD, MROH7, FAM9A, CCER1, TNR, PNMA5, PPIAL4G, BTBD19, RP11-505K1.1, ZNF19, CH17-224D4.1, AC079248.1, PRR21, HLA-F, IGHV1-24,
RP11-814E24.1, RP13-177J6.3, LAP3P1, TMEM78, MC2R, ADAP1, RP11-702C7.2, AC004019.10, RP11-529O20.2, IGHV3-13, AC069513.1, RP11-361M4.1, RP11-249L12.1, AE000660.4, FAM90A12, CT476828.20, SPRR3, AL121578.7, CYP11B1, DMRTC1, DNAI4, DMRTC1B, DUX4L18, FGA, PDX1,
PPP1R26P3, CTNNA2, CD300E, IGKV2D-24, RP11-775J23.2, KRTAP13-4, DUX4L19, RP11-436M15.1, IGKJ5, SPATA31E2P, SLC5A12, OR4A6P, RP13-347D8.7, IGKV2-30, DUX4L25, PNPT1P2, AC010525.5, RP5-945F2.1, TRBV3-1, OR5BR1P, AC127383.1, VN1R53P, AC007327.6, GHC-1077H7.2, CTD-3187F8.6,
PDCL2P2, HMGB3P20, FDCSP, IGHV3-25, OR2H1, OR2W1, POU5F1P7, RP11-468N14.11, TRBV5-7, UQCRC2P1, RP11-93H10.1, CD19, LCE3E, MUC5B, RP11-432M8.5, IGHG1, CH17-212P11.5, NOS2P4, AC245015.1, CYP4F9P, HAUS8P1, OR11J2P, RP1-197J16.2, RP11-529A4.16, RP13-24G8.2,
SYF2P1, VN1R104P, IGKJ4, IGLL5, SAGE2P, GPC2, IGHV3-53, CSMD1, SPANXN2, RP1-292L20.2, POU3F4, IGKV3-20, MTND6P5, RP11-170L3.6, USP17L9P, CSH1, ARRDC5, ATP5PBP4, CTD-2351A8.1, IGHV3-57, KRTAP5-6, MTND4LP20, PRAMEF15, PRAMEF26, RP11-363G10.3,
RP13-644M16.4, UBQLN1P1, PCYT1B, OR4K6P, OR5I1, TXNL1P1, RP11-501H19.2, FAM30C, TMCO5B, GPRC5A, RP11-136F16.2, PRR9, REG3A, OR6N2, PEX12P1, GOLGA6L22, TRBV7-4, MAGEB18, HMGB1P17, FAM90A10, TRAJ45, PRPS1P1, NTAN1P3, OR6C65, LY6G6D
